Gene set: pronuclear breakdown asynchronous early emb WBPhenotype:0001158
Species: Caenorhabditis elegans
Database: WormEnrichr library Phenotypes WormBase 2018
Set type: genes associated with a phenotype

Genes (9):
zyg-9, rsa-1, rfc-3, ptr-2, tbb-2, mbk-2, cyk-4, dao-5, dli-1
